Organism: Homo sapiens
Source: miEAA, miRBase Family precursor

microRNAs (2):
- hsa-mir-33a
- hsa-mir-33b

microRNA set: mir-33
